Organism: Pseudomonas aeruginosa PAO1
Source: Gene Ontology annotations
Aspect: molecular function
Evidence codes: IBA biological aspect of ancestor; IEA electronic annotation

Genes annotated directly (2):
- leuC: enables, IEA
- leuD (isopropylmalate isomerase small subunit): enables, IEA; IBA

GO term: 3-isopropylmalate dehydratase activity
Catalysis of the reaction: (2R,3S)-3-isopropylmalate = (2S)-2-isopropylmalate.
Identifier: GO:0003861
Parent terms: is a hydro-lyase activity
